Organism: Danio rerio
Source: Gene Ontology annotations
Aspect: biological process
Evidence codes: IEA electronic annotation; ISS sequence or structural similarity

Genes annotated directly (1):
- wdr82 (WD repeat domain 82): involved in, ISS; IEA

GO term: negative regulation of lncRNA transcription
Any process that decreases the frequency, rate or extent of the synthesis of a lncRNA.
Identifier: GO:0140744
Parent terms: is a negative regulation of DNA-templated transcription; is a regulation of lncRNA transcription
Regulates: negatively regulates lncRNA transcription
